# mitochondrial electron transport, ubiquinol to cytochrome c

Organism: Danio rerio
Source: Gene Ontology annotations
Aspect: biological process
Evidence codes: IBA biological aspect of ancestor; IEA electronic annotation; ISS sequence or structural similarity

The transfer of electrons from ubiquinol to cytochrome c that occurs during oxidative phosphorylation, mediated by the multisubunit enzyme known as complex III.

Genes annotated directly (5):
- cycsb (cytochrome c, somatic b): involved in, IBA
- uqcc3 (ubiquinol-cytochrome c reductase complex assembly factor 3): involved in, ISS
- uqcr10 (ubiquinol-cytochrome c reductase, complex III subunit X): involved in, IEA; IBA
- uqcr11 (ubiquinol-cytochrome c reductase, complex III subunit XI): involved in, IEA
- uqcrq (ubiquinol-cytochrome c reductase, complex III subunit VII): involved in, IEA; IBA

Identifier: GO:0006122
Parent terms: is a aerobic electron transport chain; part of mitochondrial ATP synthesis coupled electron transport
